Organism: Homo sapiens
Source: Harmonizome dataset HPO Gene-Disease Associations
Set type: phenotype
Association: gene-phenotype associations by mapping disease genes to disease phenotypes
Measurement: association by data aggregation

Genes (37):
SELENON, FBN1, LMX1B, SHOX, IHH, RAB3GAP2, MATN3, FGFR3, DYM, VPS13B, RMRP, HSPG2, MFN2, COL6A2, ACTA1, ADAMTS10, PLEC, NAA10, HSD17B10, SMARCAL1, CHST3, POMT1, COL11A2, DAG1, TPM3,
SLC26A2, ACAN, COL2A1, CLCF1, PIEZO2, FUCA1, TRAPPC2, ARSB, NPR2, VCP, MED12, COMP

Gene list: lumbar hyperlordosis
An abnormal accentuation of the inward curvature of the spine in the lumbar region. (Human Phenotype Ontology, HP_0002938)
Link: http://compbio.charite.de/hpoweb/showterm?id=HP:0002938
